metanephric comma-shaped body morphogenesis
Macaca mulatta, Gene Ontology annotations

The process in which the metanephric comma-shaped body is generated and organized. The metanephric comma-shaped body is the precursor structure to the metanephric S-shaped body that contributes to the morphogenesis of a nephron in the metanephros.

Identifier: GO:0072278
Parent terms: is a comma-shaped body morphogenesis; part of metanephric nephron morphogenesis
Aspect: biological process
Evidence codes: IEA electronic annotation

Genes annotated directly (1):
- PAX8 (paired box 8): involved in, IEA
